rhabdomere R6
Drosophila melanogaster, FlyBase phenotype annotations (phenotypic class, or the anatomical structure affected)

Any rhabdomere (FBbt:00004212) that is part of some photoreceptor cell R6 (FBbt:00004223).

Identifier: FBbt:00004224
Parent terms: is a rhabdomere of eye photoreceptor cell; part of photoreceptor cell R6

Genes whose perturbation gives this phenotype (18):
- rdgA (retinal degeneration A): rdgA<unspecified> PMID:1569127
- ninaE (neither inactivation nor afterpotential E): ninaE<1> PMID:7751943; ninaE<ΔAsn196> PMID:10811808; ninaE<ΔAsn20> PMID:10811808; 14 more
- rdgB (retinal degeneration B): rdgB<9> PMID:9927463; rdgB<T59E.ninaE> PMID:9334340; rdgB<9> PMID:2296574; 1 more
- ari-1 (ariadne 1): ari-1<3747> (somatic clone) PMID:10880484
- oc (ocelliless): oc<uvi> PMID:12967559
- ttk (tramtrack): ttk<1> PMID:8504931
- Lrpprc2 (Leucine-rich pentatricopeptide repeat containing 2): Lrpprc2<E> (adult stage, progressive, somatic clone, conditional) PMID:26176594; Lrpprc2<A> (adult stage, progressive, somatic clone, conditional) PMID:26176594
- ort (ora transientless): ort<1> PMID:2004416; ort<1> PMID:8885197; ort<unspecified> PMID:1569127
- prom (prominin): prom<2> PMID:11782408
- ben (bendless): ben<1> PMID:8182464; ben<1> PMID:8394720
- ktub (king tubby): ktub<115-4> (conditional) PMID:23228091
- Cnx99A (Calnexin 99A): Cnx99A<1> PMID:16423697
- Su(rdgB)116 (Su(rdgB)116): Su(rdgB)116<116> PMID:9927463
- norpA (no receptor potential A): norpA<EE5> PMID:11086989
- rdgB::Rnor\Pitpna: rdgB::Rnor\Pitpna<ninaE.PM> PMID:9334340
- ninaG (ninaG): ninaG<P330> PMID:15640158
- rdgC (retinal degeneration C): rdgC<306> PMID:11086990
- Rab6 (Rab6): Rab6<Q71L.ninaE> PMID:9685396
